neurotransmitter receptor transport, endosome to postsynaptic membrane
Bos taurus, Gene Ontology annotations

The directed movement of neurotransmitter receptor from the postsynaptic endosome to the postsynaptic membrane in transport vesicles.

Identifier: GO:0098887
Parent terms: is a neurotransmitter receptor transport to postsynaptic membrane; is a neurotransmitter receptor transport, endosome to plasma membrane
Aspect: biological process
Evidence codes: IBA biological aspect of ancestor; IEA electronic annotation

Genes annotated directly (1):
- NSG1 (neuronal vesicle trafficking associated 1): involved in, IEA

Genes annotated directly: involved in, IBA (5):
- LRRC7 (leucine rich repeat containing 7)
- ERBIN (erbb2 interacting protein)
- GRIP2 (glutamate receptor interacting protein 2)
- RAB11A (RAB11A, member RAS oncogene family)
- SCRIB (scribble planar cell polarity protein)
